microRNA set: PAFAH1B2
Species: Homo sapiens
Database: miEAA, NPInter precursor

microRNAs (9):
- hsa-mir-196a-2
- hsa-mir-24-1
- hsa-mir-148a
- hsa-mir-29c
- hsa-mir-194-2
- hsa-mir-137
- hsa-mir-30c-1
- hsa-mir-148b
- hsa-mir-6807
